# transport along microtubule

Organism: Homo sapiens
Source: Harmonizome dataset GO Biological Process Annotations 2023
Set type: biological process
Association: gene-biological process associations from curated gene annotations
Measurement: association by literature curation

Microtubule-based movement that results in the net, directed movement of organelles or other particles from one location in the cell to another. (Gene Ontology, GO_0010970)

Genes (21):
BLOC1S1, COPG2, DYNC1I2, BAG3, BORCS8, BORCS6, DYNC1I1, COPG1, KXD1, APP, SPG11, SNAPIN, BLOC1S2, BORCS5, CDC42, CAMSAP3, BORCS7, KIF28P, ARHGAP21, CLIP3, APBA1

Link: http://amigo.geneontology.org/amigo/term/GO_0010970
